Organism: Homo sapiens
Source: Enrichr library Rare Diseases AutoRIF Gene Lists
Set type: genes associated with a disease
Resource: https://amp.pharm.mssm.edu/geneshot/

Genes (13):
- APOB (apolipoprotein B)
- APOE (apolipoprotein E)
- BCR (BCR activator of RhoGEF and GTPase)
- CSF3R (colony stimulating factor 3 receptor)
- LAT (linker for activation of T cells)
- LCAT (lecithin-cholesterol acyltransferase)
- LDLR (low density lipoprotein receptor)
- NPC1 (NPC intracellular cholesterol transporter 1)
- NPC2 (NPC intracellular cholesterol transporter 2)
- NPPC (natriuretic peptide C)
- PCSK9 (proprotein convertase subtilisin/kexin type 9)
- REN (renin)
- SMPD1 (sphingomyelin phosphodiesterase 1)

Gene set: Sea-Blue histiocytosis
